Organism: Macaca mulatta
Source: Gene Ontology annotations
Aspect: molecular function
Evidence codes: IBA biological aspect of ancestor; IEA electronic annotation

Genes annotated directly (5):
- B3GALT5 (beta-1,3-galactosyltransferase 5): enables, IBA
- B3GALT2 (beta-1,3-galactosyltransferase 2): enables, IBA; IEA
- B3GALT1 (beta-1,3-galactosyltransferase 1): enables, IBA; IEA
- B3GALNT1 (beta-1,3-N-acetylgalactosaminyltransferase 1): enables, IBA; IEA
- B3GALT4 (beta-1,3-galactosyltransferase 4): enables, IEA

GO term: N-acetyl-beta-D-glucosaminide beta-(1,3)-galactosyltransferase activity
Catalysis of the reaction: an N-acetyl-beta-D-glucosaminyl derivative + UDP-alpha-D-galactose = a beta-D-galactosyl-(1->3)-N-acetyl-beta-D-glucosaminyl derivative + H+ + UDP.
Identifier: GO:0008499
Synonyms: UDP-Gal:beta-GlcNAc beta-1,3-galactosyltransferase activity; UDP-galactose beta-N-acetylglucosamine beta-1,3-galactosyltransferase activity; UDP-galactose:beta-N-acetylglucosamine beta-1,3-galactosyltransferase activity
Parent terms: is a UDP-galactosyltransferase activity; is a beta-1,3-galactosyltransferase activity
